Disease: hereditary hemorrhagic telangiectasia
Species: Drosophila melanogaster
Database: Alliance of Genome Resources disease annotations
Description: A vascular disease characterized by the presence of multiple arteriovenous malformations that lack intervening capillaries and result in direct connections between arteries and veins.
Identifier: DOID:1270
Synonyms: hereditary hemorrhagic telangiectasia of Rendu, Osler, and Weber; HHT; ORW Disease; Osler's disease; Osler disease; Osler-Rendu disease
Parent terms: is a autosomal dominant disease; is a telangiectasis; is a vascular hemostatic disease; is a Vascular Malformations
Child terms with annotated genes: juvenile polyposis-hereditary hemorrhagic telangiectasia syndrome (1)
Evidence codes: IEA electronic annotation

Associated genes (2):
- Med (Medea): implicated via orthology, IEA based on SMAD4 (Hsa)
- sax (saxophone): implicated via orthology, IEA based on ACVRL1 (Hsa), Acvrl1 (Mmu)
